microRNA set: CCNL1
Species: Homo sapiens
Database: miEAA, NPInter mature

microRNAs (128):
hsa-miR-106a-3p hsa-miR-106b-3p hsa-miR-1183 hsa-miR-1197 hsa-miR-1251-5p hsa-miR-1271-3p hsa-miR-129-5p hsa-miR-1301-3p hsa-miR-130a-3p hsa-miR-130b-3p hsa-miR-133b hsa-miR-134-5p hsa-miR-138-2-3p hsa-miR-142-3p hsa-miR-145-3p hsa-miR-149-3p hsa-miR-151a-3p hsa-miR-152-3p hsa-miR-154-3p hsa-miR-182-3p hsa-miR-186-3p hsa-miR-188-3p hsa-miR-18a-3p hsa-miR-18b-5p hsa-miR-190a-5p
hsa-miR-190b-5p hsa-miR-192-3p hsa-miR-193b-3p hsa-miR-196b-3p hsa-miR-199a-5p hsa-miR-199b-5p hsa-miR-19b-1-5p hsa-miR-200b-5p hsa-miR-200c-3p hsa-miR-204-3p hsa-miR-208a-3p hsa-miR-208b-3p hsa-miR-20b-3p hsa-miR-211-3p hsa-miR-212-5p hsa-miR-215-5p hsa-miR-216a-3p hsa-miR-218-1-3p hsa-miR-22-3p hsa-miR-221-3p hsa-miR-23a-3p hsa-miR-23b-3p hsa-miR-23c hsa-miR-28-3p hsa-miR-296-3p
hsa-miR-29a-5p hsa-miR-29b-2-5p hsa-miR-300 hsa-miR-301a-3p hsa-miR-301b-3p hsa-miR-302a-3p hsa-miR-302b-3p hsa-miR-302d-3p hsa-miR-302e hsa-miR-3064-3p hsa-miR-30d-3p hsa-miR-3118 hsa-miR-3155a hsa-miR-323a-3p hsa-miR-326 hsa-miR-328-3p hsa-miR-330-3p hsa-miR-33a-3p hsa-miR-33b-3p hsa-miR-340-5p hsa-miR-3529-5p hsa-miR-361-3p hsa-miR-3666 hsa-miR-367-3p hsa-miR-369-3p
hsa-miR-371a-3p hsa-miR-372-3p hsa-miR-373-3p hsa-miR-374a-3p hsa-miR-374c-5p hsa-miR-376c-3p hsa-miR-379-3p hsa-miR-381-3p hsa-miR-382-5p hsa-miR-409-3p hsa-miR-409-5p hsa-miR-410-3p hsa-miR-429 hsa-miR-4307 hsa-miR-450a-1-3p hsa-miR-452-3p hsa-miR-455-3p hsa-miR-4676-3p hsa-miR-484 hsa-miR-485-3p hsa-miR-487a-3p hsa-miR-488-3p hsa-miR-493-5p hsa-miR-495-3p hsa-miR-499a-3p
hsa-miR-501-3p hsa-miR-502-5p hsa-miR-5195-3p hsa-miR-519d-3p hsa-miR-520a-5p hsa-miR-520b-3p hsa-miR-520c-3p hsa-miR-520d-5p hsa-miR-520e-3p hsa-miR-520f-3p hsa-miR-526b-3p hsa-miR-532-3p hsa-miR-539-3p hsa-miR-543 hsa-miR-5590-3p hsa-miR-5688 hsa-miR-627-5p hsa-miR-6504-3p hsa-miR-655-3p hsa-miR-668-3p hsa-miR-670-5p hsa-miR-6835-3p hsa-miR-6866-3p hsa-miR-7-2-3p hsa-miR-7153-5p
hsa-miR-892c-3p hsa-miR-93-3p hsa-miR-96-5p
